positive regulation of calcium ion-dependent exocytosis of neurotransmitter
Bos taurus, Gene Ontology annotations

Any process that activates or increases the frequency, rate or extent of calcium ion-dependent exocytosis of neurotransmitter.

Identifier: GO:1903235
Synonyms: up regulation of calcium ion-dependent exocytosis of neurotransmitter; up-regulation of calcium ion-dependent exocytosis of neurotransmitter; upregulation of calcium ion-dependent exocytosis of neurotransmitter
Parent terms: is a positive regulation of calcium ion-dependent exocytosis; is a regulation of calcium ion-dependent exocytosis of neurotransmitter; is a positive regulation of synaptic vesicle exocytosis
Regulates: positively regulates calcium ion-regulated exocytosis of neurotransmitter
Aspect: biological process
Evidence codes: ISS sequence or structural similarity

Genes annotated directly (1):
- SYT1 (synaptotagmin 1): involved in, ISS
